Organism: Mus musculus
Source: Enrichr library CellMarker 2024
Set type: marker genes of a cell type
Resource: http://bio-bigdata.hrbmu.edu.cn/CellMarker/

Genes (37):
Aplp1, Bex1, Bex3, Cacna2d1, Celf3, Chgb, Cnot6l, Cplx2, Fabp5, Fev, Gfra3, Gng4, Gpx3, Insm1, Isl1, Maged1, Neurod1, Neurog3, Nkx2-2, Olfm1, Pax6, Pcsk1, Pcsk1n, Prnp, Resp18,
Riiad1, Rimbp2, Cck, Rph3al, Scg5, Scgn, Sgcg, Slc39a2, Tac1, Tox3, Vim, Vwa5b2

Gene set: Enteroendocrine Cell Small Intestine Mouse
